# spermatogenic failure 13

Organism: Homo sapiens
Source: Alliance of Genome Resources disease annotations
Evidence codes: IAGP association of genotype and phenotype

A spermatogenic failure that is characterized by autosomal recessive inheritance of azoospermia or oligozoospermia that has material basis in mutation in the TAF4B gene on chromosome 18q11.

Associated genes (1):
- TAF4B (TATA-box binding protein associated factor 4b): implicated, IAGP

Identifier: DOID:0070182
Synonyms: SPGF13; TAF4B-RELATED CONDITION
Parent terms: is a autosomal recessive disease; is a spermatogenic failure
